extracellularly glutamate-gated ion channel activity (GO:0005234)
Mus musculus, miEAA, GO Annotations indirect mature

microRNAs (16):
mmu-let-7b-5p, mmu-miR-216a-5p, mmu-miR-216b-5p, mmu-miR-223-3p, mmu-miR-26a-5p, mmu-miR-301b-3p, mmu-miR-30e-5p, mmu-miR-324-3p, mmu-miR-329-3p, mmu-miR-339-5p, mmu-miR-340-5p, mmu-miR-362-3p, mmu-miR-425-5p, mmu-miR-466i-3p, mmu-miR-760-5p, mmu-miR-9-5p
